Transcription factor: SP3 (Sp3 transcription factor)
Species: Homo sapiens
Database: ChEA3 tissue library, pancreas
Content: genes co-expressed with the factor in samples of this tissue

Co-expressed genes (300):
PIKFYVE, SPAST, STAG1, RAP2A, CDV3, PARG, WDFY1, OPA1, ZFR, MEX3C, TNPO1, RBM12, PANK3, XRCC5, XPO4, ITCH, HSPA4, PPP6R3, RC3H2, CAND1, FAM169A, THAP12, CRKL, DHX9, SCYL2,
DDX6, MARCHF7, SOCS4, TOMM70, TCEA1, TRIM37, SMARCAD1, MATR3, MIER3, ANKRD13C, NUP153, RBM27, UBQLN1, MED13, FAM199X, STARD7, YES1, PIK3CA, CCNT1, ALS2, OBI1, NUP133, CEP120, ZDHHC20, ZNF510,
SCAF8, HS2ST1, FUBP1, AGPS, MIB1, NUP58, WAPL, RMND5A, BIRC2, HNRNPK, DHX15, PPP4R2, NRAS, RNGTT, HNRNPC, CCDC117, SENP1, RLIM, ZNF304, ZRANB1, RPS6KC1, VPS54, PRKD3, GTF2A1, CUL3,
FOXN2, ZKSCAN2, FYTTD1, LARP4, SMAD5, PPP4R1, ZNF614, ZFX, GABPA, NUFIP2, HBS1L, ASB7, URI1, MSH6, RAD23B, GTF3C4, UHMK1, TRUB1, SPOPL, SMU1, ZBTB33, MAPK6, IDE, DCAF17, CUL5,
TLK2, SMCR8, RNF169, TRAPPC8, ZNF184, CAPRIN1, PSME4, BZW1P2, BLTP3B, MSL2, PTPN11, MAP2K4, SF3B1, COPB1, POLR2B, SMARCA5, MED13L, MIOS, MOB1A, AZIN1, ATF2, NAA30, RRN3, PDS5A, ZNF180,
ZNF845, YME1L1, DYRK1A, FBXO30, TRIM23, KLHL15, CANX, TBCEL, CSNK1A1, DCLRE1A, POLR2M, RBM12B, TBK1, CDC27, CAMSAP1, YTHDF3, INTS8, CDC42, ZZZ3, TOP2B, ZBTB6, HSPA9, ZBTB24, BZW1, OSBPL8,
SET, ATP11B, DDX3X, EXOC2, RECQL, ZNF146, SNX30, CTDSPL2, MAP3K7, ZFP91, FAM76B, LIN54, AGFG1, NFXL1, ACAP2, USP12, ZMYM4, ZNF484, SHLD2, PPM1B, RHOT1, CEBPZ, SS18, DHX40, CSDE1,
ATL2, ATMIN, GXYLT1, FAM91A1, RAPGEF6, POGK, INTS2, RPS6KB1, MTX3, MFAP3, ARCN1, VIRMA, MAPK1, COP1, HOMER1, EIF4B, ETF1, DYNC1LI1, XRCC6, GTF3C3, ABHD17B, ZBTB10, ABCB10, CARNMT1, CUL2,
COPS2, AL109923.1, NUP50, LSM14A, APPL1, ABCE1, BTBD1, OSGIN2, SYNCRIP, TMTC3, PTAR1, DMXL1, WDR43, AMD1, SIRT1, WDR47, KBTBD2, RLF, LONRF1, LIN7C, TRIP12, FAM168B, ZNF507, ZNF45, AAGAB,
RBM15, UBA2, CDK8, PTBP3, ADNP2, CLTC, PUM2, LYSMD3, PTP4A2, PPP4R3A, EPC2, THAP9, FXR1, ZNF227, FHIP2A, ZBTB14, VCPIP1, SETD3, STAM, HNRNPR, NUCKS1, HIPK3, RMP64, C5orf22, ADO,
FBXO38, CAMK2D, SMG8, ZNF518B, ZNF263, DLAT, BAG5, ATAD1, ANKRD40, GZF1, STT3B, KAT14, TAF5L, TARS1, CAB39, WDR26, FBXW11, TBL1XR1, RNF38, SELENOI, ACTR3, CAPN7, CSNK2A1, TMEM170B, G3BP1,
ECPAS, SDE2, PAIP1, THRAP3, ETAA1, CSNK1G1, WRN, ZNF322, DCUN1D4, GDI2, TWF1, HMGN4, TCF12, FAM20B, RP11-611O2.3, PAFAH1B2, MTREX, KPNA3, ZFAND4, MAP4K3, LEMD3, HAUS6, HAPSTR1, UBFD1, SNX25
